Organism: Homo sapiens
Source: Enrichr library DGIdb Drug Targets 2024
Set type: protein targets of a drug or compound
Resource: https://dgidb.org/

Genes (12):
- CD58 (CD58 molecule)
- HLA-DQA1 (major histocompatibility complex, class II, DQ alpha 1)
- HLA-DRB1 (major histocompatibility complex, class II, DR beta 1)
- GAPVD1 (GTPase activating protein and VPS9 domains 1)
- IFNAR1 (interferon alpha and beta receptor subunit 1)
- ZNF697 (zinc finger protein 697)
- MBP (myelin basic protein)
- BIRC5 (baculoviral IAP repeat containing 5)
- HLA-B (major histocompatibility complex, class I, B)
- IFNAR2 (interferon alpha and beta receptor subunit 2)
- RORA (RAR related orphan receptor A)
- FHIT (fragile histidine triad diadenosine triphosphatase)

Gene set: INTERFERON BETA 1A
